Organism: Aspergillus nidulans FGSC A4
Source: Gene Ontology annotations
Aspect: biological process
Evidence codes: IBA biological aspect of ancestor; IEA electronic annotation

Genes annotated directly (1):
- ANIA_00984: involved in, IBA; IEA

Genes annotated directly: involved in, IEA (9):
ANIA_08254, ANIA_06165, ANIA_03170, ANIA_00728, ANIA_00072, ANIA_10712, ANIA_10936, cbf5, ANIA_07471

Further genes annotated to more specific terms (4):
- ANIA_08724 (WW domain binding protein 11)
- ANIA_05711 (ribosome biogenesis protein TSR3)
- ANIA_01319 (uncharacterized protein)
- ANIA_00695 (uncharacterized protein)

GO term: pseudouridine synthesis
The intramolecular conversion of uridine to pseudouridine within an RNA molecule.
Identifier: GO:0001522
Synonyms: pseudouridylation
Parent terms: is a RNA modification
Child terms with annotated genes: rRNA pseudouridine synthesis (8); tRNA pseudouridine synthesis (3); snRNA pseudouridine synthesis (7); mRNA pseudouridine synthesis (5)
